Disease: nephrotic syndrome, type 13
Species: Homo sapiens
Database: GenCC gene-disease validity submissions
Identifier: MONDO:0014818

Genes (1):
- NUP205 (nucleoporin 205): limited (autosomal recessive, Ambry Genetics); limited (autosomal recessive, ClinGen) PMID:26878725; strong (autosomal recessive, Labcorp Genetics (formerly Invitae)) PMID:26878725 PMID:29127259; limited (autosomal recessive, PanelApp Australia) PMID:26878725
